# HP_ABNORMAL_FETAL_SKELETAL_MORPHOLOGY

Organism: Homo sapiens
Source: MSigDB 2026.2.Hs, Human Phenotype Ontology

Abnormal fetal skeletal morphology. An anomalous structural finding of the fetal skeleton. Terms in this subhierarchy are restricted to findings that can only be observed in the prenatal period. Other terms from the skeletal hierarchy can also be used to describe fetal phenotypes. []

Members (13):
ADAMTSL2 BMPER COL11A1 EMILIN1 FBN1 FGFR3 LTBP3 MED16 PTBP1 TBC1D32 THOC2 UGGT1 ZSWIM6

Exact source: HP:0025662
